Organism: Bos taurus
Source: Gene Ontology annotations
Aspect: molecular function
Evidence codes: IBA biological aspect of ancestor; IEA electronic annotation; ISS sequence or structural similarity

Genes annotated directly (5):
- PTH (parathyroid hormone): enables, ISS; IEA
- GHRH (growth hormone releasing hormone): enables, IBA
- PTHLH (parathyroid hormone like hormone): enables, ISS; IBA
- VIP (vasoactive intestinal peptide): enables, IBA; IEA
- ADCYAP1 (adenylate cyclase activating polypeptide 1): enables, ISS; IBA

Further genes annotated to more specific terms (7):
- GNAO1 (G protein subunit alpha o1)
- GPHB5 (glycoprotein hormone subunit beta 5)
- UCN3 (urocortin 3)
- CRH (corticotropin releasing hormone)
- GPHA2 (glycoprotein hormone subunit alpha 2)
- PSMC5 (proteasome 26S subunit, ATPase 5)
- UCN2 (urocortin 2)

GO term: peptide hormone receptor binding
Binding to a receptor for a peptide hormone.
Identifier: GO:0051428
Synonyms: polypeptide hormone receptor binding
Parent terms: is a hormone receptor binding
Child terms with annotated genes: thyrotropin-releasing hormone receptor binding (3); corticotropin-releasing hormone receptor binding (4)
